Transcription factor: twi (twist) (part 1 of 2)
Species: Drosophila melanogaster
Database: UniBind robust binding sites
Method: ChIP-seq peaks with a well-placed motif match, within 500 bases of a transcription start site

Genes with a site, most supported first (3703):
lncRNA:CR44218, GluRIIC, CG7420, lncRNA:CR43751, mio, CG15386, CG42371, Atxn7, insv, lncRNA:CR45297, Rtnl1, lncRNA:CR42850, H15, Gpdh1, homer, l(2)k09022, 1731{}5629, milt, Mnn1, Bsg, CG42763, CG43394, CG9541, CG32982, Oatp30B,
brwl, lncRNA:CR44149, salm, crol, bun, Rab14, l(2)34Fd, vig, Gli, CR42490, CG10383, CG10338, Polr1D, CG10949, Arpc2, INE-1{}4787, CG34007, CG42238, dunk, Ptr, Drat, sax, Optix, LRP1, l(2)k10201,
Non1, Pal1, oys, COX7C, 14-3-3zeta, lncRNA:CR30055, lncRNA:CR44339, Su(z)2, Kdm4B, lncRNA:CR43918, H{}3504, Zasp52, Rho1, CG8414, clu, CG8306, lncRNA:CR43650, l(2)k01209, CG6550, Mtap, Smurf, CG6424, grh, asRNA:CR45270, lolal,
slim, lncRNA:CR43399, hrg, snoRNA:185, 18w, Tim10, Ppcdc, CG42496, CG42497, ari-2, dve, Gp150, CG3788, Fib, CG3085, Nap1, ocm, lov, Kr, RhoGEF3, CG3386, nerfin-1, trio, CG9205, CG8960,
Svil, MEP-1, CG42245, Eip63E, CG15876, Blimp-1, vvl, melt, akirin, ltl, nmo, Pop4, Arl5, Unr, bol, CG4477, asRNA:CR43481, CG32066, JIL-1, FoxK, lncRNA:CR44548, Mob2, CG10663, nst, Syx13,
lncRNA:CR43973, CG32847, CG7011, comm2, Agpat3, fax, blot, frc, Coq4, CG32182, Eip75B, Indy, lncRNA:CR45940, lncRNA:CR44677, CG42637, Gyc76C, Su(Tpl), asRNA:CR43889, polo, Pc, croc, TfAP-2, CG11523, H{}2194, INE-1{}2726,
smash, CG14657, lncRNA:CR45793, kra, MTA1-like, CG1024, pb, lncRNA:CR45899, lncRNA:CR44933, grn, CG9630, Cks85A, pyd, CG11975, ps, Glut4EF, CG46467, Fmr1, asRNA:CR31144, snoRNA:Me18S-C1096, snoRNA:Me18S-A425, Desat1, tal-1A, tal-2A, tal-3A,
tal-AA, CG31517, rdx, CG3061, trx, btsz, Hsc70-4, CG42404, Tm1, CG45218, asRNA:CR46470, lncRNA:CR44133, Mhcl, lncRNA:iab8, Abd-B, gypsy4{}5740, Keap1, CREG, lncRNA:CR43258, SNF4Agamma, lncRNA:CR43453, C15, lncRNA:CR44032, InR, E2f1,
asRNA:CR46055, CG17625, Gclm, hh, cnc, pnt, PolE1, Orct2, crb, Rrp5, Dis3, atl, Wsck, ash2, puf, danr, lncRNA:CR46098, Fur1, E(spl)m4-BFM, mrt, larp, Bicra, CG1907, CG31038, Nlp,
Nph, Fer2LCH, zfh1, wts, ATPsynC, mir-4949, FBtr0309655_df_nrg, FBtr0309656_df_nrg, ttk, CG1910, CG17896, CG43867, Naa30A, Rilpl, ph-d, temp, CG3071, cib, Klf15, Vsx2, cv, CG32755, Mipp2, Nep1, sqh,
CG14442, lncRNA:CR44084, Sxl, brk, CBP, hdm, Ykt6, fs(1)h, Trf2, Miga, org-1, Trf4-1, CG2004, CG1785, e(r), His3.3B, Atg8a, Imp, Hsp60A, Klp10A, Usp7, Ten-a, CkIalpha, lncRNA:CR43963, Flad1,
NFAT, CG12177, CG14411, CG9514, Scamp, disco-r, AnxB11, RpS5a, CG5445, CG12986, kek5, Naa15-16, mRpS14, Pfrx, meso18E, lncRNA:CR44889, zld, dod, bbx, Usp2, HMS-Beagle2{}265, HMS-Beagle2265, Sam-S, PNUTS, CG14339,
PolrMT, dpp, NTPase, lilli, CG44002, bowl, ft, CG15625, CG31650, CG33995, CG44000, CG44001, Pgant5, chic, Kdm5, Cpr, Liprin-alpha, nop5, Hrb27C, wg, CG5149, Cka, emb, lncRNA:CR44991, SoxN,
scat, lncRNA:CR43621, RpL7, Ripalpha, Pten, salr, B4, kuz, CG9254, lncRNA:CR43410, lncRNA:CR44732, Su(H), Cul3, lncRNA:CR45293, beat-Ia, mtgo, amos, ham, CG10600, brat, CG17568, H{}1612, H{}2191, lncRNA:CR45361, CG2201,
INE-1{}2257, CG1416, ap, Vha16-1, Epac, coro, mir-4977, FBtr0309613_df_nrg, FBtr0309614_df_nrg, pnut, ptc, Acsl, RyR, CG8788, CG44286, wun2, CG1888, Mef2, CG12133, pre-lola-G, CG33144, shn, Tapdelta, inv, CG42663,
lncRNA:CR45266, sca, AspRS, Nmda1, sug, link, CG6191, CG45088, shot, Prosap, conv, Sps1, ttv, Pcf11, Arf6, Asph, RhoGEF2, CG14478, HLH54F, MFS14, rib, Fak, Spt5, sm, tRNA:Glu-TTC-1-4,
ktub, Ppa, lncRNA:CR44762, lncRNA:CR44763, CG9876, eIF2Bdelta, roh, lncRNA:CR45153, retn, mRpS17, Nop60B, lncRNA:CR43151, Tudor-SN, ebd1, Usp10, lncRNA:CR44529, Tnpo, lncRNA:CR44522, pbl, CG43163, Doc3, CG44838, LanB2, tna, lncRNA:CR44713,
Lmx1a, Adk2, lncRNA:CR43914, caps, ssp2, Nxf3, D, sff, l(3)73Ah, asRNA:CR45895, Oatp74D, Nedd4, CG5535, cyc, Nca, CG7646, kug, Pitslre, CG4042, siz, CG10565, eIF2A, Nopp140, CG14450, CG11367,
CG12768, hkb, asRNA:CR43629, tacc, mir-9384, FBtr0445445_df_nrg, FBtr0445446_df_nrg, CG2017, Rm62, TfIIFalpha, lab, Dfd, lncRNA:CR45559, lncRNA:CR43130, neur, RpL34b, CG8132, mura, lncRNA:CR42549, CAH7, CG6574, l(3)neo38, Tk, CG4702, CG7518,
Act87E, lncRNA:CR45591, B52, Meltrin, FBgn0263740, FBgn0263755, nsl1, Mic26-27, CG5916, lncRNA:CR43617, Adsl, CG43102, bard, Vha100-2, Wdr37, FBgn0264816, CG31122, Vha13, Stat92E, INE-1{}5764, slou, Nop56, mats, CG7029, lmd,
lncRNA:CR44092, lncRNA:CR45217, tld, Osbp, dan, jigr1, RASSF8, Lgr3, Lnk, Nf1, E(spl)m6-BFM, gro, scrib, side, BOD1, Gfat2, Dr, Mgat2, CG12054, PNPase, Gprk2, lncRNA:CR45565, Asator, INE-1{}5277, TRAM,
prage, Rbcn-3B, Edem1, csw, ph-p, Nmd3, CG17776, Tirant{}24, z, boi, bi, spoon, CG12730, asRNA:CR45518, IntS6, CG14441, pod1, Nf-YC, xit, CG43736, roo{}78, Cph, Ldsdh1, sdt, CG12081,
Rbm13, AP-1gamma, Larp7, mxc, Zdhhc8, Sp1, PhKgamma, Pits, Tis11, CG4404, CG2691, NetA, CG15027, Dbct, Top1, CG9281, CG15601, CG8939, CG9921, Dsp1, eIF4H1, mbt, upd1, S6KL, CG8010,
Tao, Abcd3, Mnr, su(f), CG17162, dbr, lncRNA:CR45340, CG11911, CG33127, asRNA:CR45366, robo2, Su(dx), CG8814, Ifrd1, lncRNA:CR44310, lncRNA:CR44700, lncRNA:CR45363, CG12194, CG7251, CG11050, Pvf3, Wnt4, RapGAP1, CG7115, asRNA:CR45008,
Sirup, baf, Btk, fy, hoip, CG31710, Trp1, Snx17, Tmem214, lncRNA:CR46454, Dlg5, rho-6, Sirt1, DnaJ-H, Nnp-1, Grx3, Vajk1, lncRNA:CR31840, nAChRalpha5, lncRNA:CR44856, CycE, asRNA:CR44866, Ca-Ma2d, dac, BuGZ,
Cse1, CadN, lncRNA:CR44903, lncRNA:CR43817, lncRNA:CR44740, CG46304, INE-1{}4450, Nak, Lim3, lncRNA:CR45700, lncRNA:CR46416, snoRNA:Me28S-C2789, CG9257, Mondo, INE-1{}5547, 1360{}4551, gypsy8{}5151, Ttc7, bin3, Eb1, Br140, Incenp, CG46385, Rs1, RagC-D,
lncRNA:CR44276, Spt, CG8243, CG12926, asRNA:CR44069, snoRNA:Or-ACA6, RNaseZ, CG12909, psq, CG30015, Fbl6, ths, eEF1alpha1, otk2, Oda, CG8841, garz, bic, lncRNA:CR46336, Dp, lncRNA:CR44206, drk, mars, mRpL53, CG33155,
AGO1, SmydA-1, Shrm, L, Trpm, CG8314, lbk, Sema2a, asRNA:CR44375, Dek, APC10, CG4866, Patronin, rdgBbeta, Ubc10, CG5033, GEFmeso, CG33136, Sik3, Hs3st-A, CalpA, hts, hpo, Toll-7, lncRNA:CR46446,
lncRNA:CR46490, shg, Magi, CG9752, Arms, CG13501, Snp, GlcT, CG4554, px, CG11362, Rpi, Pde8, egl, Sox14, CG34214, NaCP60E, miple2, klar, lncRNA:CR43334, hng3, Nt5a, Ctr9, CG13926, ABCB7,
CG33230, Cdc37, dlt, alpha-Spec, PAN3, CG11537, Alg2, CG32276, gry, RpL28, snoRNA:Or-CD11b, snoRNA:Or-CD11a, ZnT63C, Mul1, CG11593, Rcd5, ImpL2, CG34342, D19B, CG43293, lncRNA:CR46000, msl-3, mus312, mrva, CG42307,
Sh3beta, CG7182, hry, CG6511, CG32022, dally, vsg, lncRNA:CR44714, lncRNA:CR44715, CG7394, Dph1, Pop2, eyg, lncRNA:CR43612, bbg, dlp, Trl, CG42507, Brd, ind, Phs, lncRNA:CR45998, Mbs, lncRNA:CR45165, MED19,
ftz-f1, lncRNA:CR45939, lncRNA:CR45387, CG43407, lncRNA:CR45941, lncRNA:CR45916, Gbeta76C, CG8765, Kap-alpha1, CG14104, chb, eg, lncRNA:CR45959, CG7139, INE-1{}2170, Csp, lncRNA:CR45961, asRNA:CR45970, mdg1{}3252, CG31523, INE-1{}4425, ctrip, Cdep, lncRNA:CR45588, CtsF,
asRNA:CR44019, mtd, Itpr, CG2519, asRNA:CR44093, CG1307, twr, lncRNA:CR45900, lncRNA:CR44931, Alh, lncRNA:CR45906, alpha-Est1, lncRNA:CR44331, TMEM216, hyx, MED6, Naa80, sle, Art1, Dtg, ry, sim, lncRNA:CR46530, CG8773, Droj2,
CG9799, lncRNA:CR46153, l(3)L1231, kibra, Surf4, CG31301, AdamTS-A, CG9593, mor, Hel89B, abd-A, Alg1, tinc, sr, repo, l(3)05822, Xrp1, Mpc1, Prosalpha4T1, RpS20, CG17271, CG3337, Nelf-A, Mitofilin, mRpL35,
JMJD6, Muted, CG7071, Dph5, loco, lncRNA:CR43654, wda, Pex11c, CG10214, CG10375, sba, Rox8, mora, fd96Cb, CG13653, Cipc, Men-b, mino, lncRNA:CR45566, Apc, Rpn2, Slbp, lncRNA:CR31044, Ptp99A, kay,
Sry-alpha, spdo, ci, asRNA:CR43957, onecut, Sox102F, Adar, CG11596, mir-2496, lncRNA:CR45478, FBtr0304439_df_nrg, FBtr0304440_df_nrg, east, D2hgdh, CG2865, Ilp6, sgg, kirre, CG44774, ovo, Mlc-c, Pop1, mir-3645, FBtr0309643_df_nrg, FBtr0309644_df_nrg,
CG3097, lncRNA:CR45668, CG4766, Efr, dtn, Ubi-p5E, lncRNA:CR45530, kdn, CG34417, Tirant{}73, lncRNA:CR43496, sov, CG14434, cm, sloth1, sloth2, CHES-1-like, bys, Gclc, mei-P26, nej, CG33557, lncRNA:CR45602, ras, BTBD9,
lncRNA:CR45624, CG2186, CG1582, dlg1, Polr2A, CG11699, sicily, CG1806, Tomosyn, mir-4957, FBtr0309667_df_nrg, FBtr0309668_df_nrg, CG12379, MagR, CG9784, Nup153, r, RhoGAPp190, raskol, Socs16D, CrebB, Dora, CG7556, CG7453, CG7884,
nAChRalpha7, CG14210, e(y)3, parvin, asRNA:CR45501, run, unc, CG15445, waw, ebi, AP-2alpha, Gsc, capt, CG17712, erm, snoRNA:Or-CD14, Pgk, RabGGTb, odd, for, slp2, lncRNA:CR44983, ed, tutl, lncRNA:CR44699,
Traf4, Psf2, CG15435, CG15628, tank, CG8892, CG34126, mid, CG13992, Ucp4C, eIF4A, ifc, CG9135, DIP-epsilon, CG31637, lncRNA:CR44082, pes, asRNA:CR44996, RpL36A, Megf8, CG8353, RpS13, Acer, CG9586, tai,
numb, Pka-C1, Bka, snoRNA:Me18S-A1576, Uhg2, chico, Klp31E, LManII, Grip75, porin, SmydA-3, Reps, l(2)gd1, Boh2, lncRNA:CR43314, CG6766, asRNA:CR46070, CG43051, snoRNA:CG43051-a, pdm2, F{}349, H{}2473, CG16815, CG42809, Quasimodo{}360,
CenG1A, lncRNA:CR45352, lncRNA:CR45303, sna, 1360{}389, crp, chif, H{}3367, Lrch, Dhc36C, mEFTs, lncRNA:CR45919, mir-287, FBtr0304303_df_nrg, Fas3, IFT46, Cyp310a1, tup, CR33315, lncRNA:CR46209, swm, Ctu2, spi, Lar, La,
RtGEF, 1360{}4718, CG31688, lncRNA:CR45360, CG2611, Amacr, Ns4, dia, Rhau, CG9331, INE-1{}2259, INE-1{}2261, INE-1{}5400, tsh, INE-1{}5550, INE-1{}5588, tio, lncRNA:CR33987, Max{}2940, 1360{}3623, tRNA:Asn-GTT-1-8, tRNA:Asn-GTT-1-7, Trap1, Bap170, Rpp25,
CG15236, CG3358, pk, CG1360, scra, rnh1, drosha, CG2915, lncRNA:CR45267, spaw, CG30349, flz, snoRNA:Me28S-G3255a, snoRNA:Me28S-A982a, snoRNA:Or-aca5, Su(var)2-10, CG8026, CG45085, Pkn, CG13955, prel, Camta, lncRNA:CR43651, lncRNA:CR44292, dila,
Hr3, CG46321, CG12910, Git, Elp2, Nop10, mms4, LTV1, Polr2E, CG7737, tou, CG9003, CG34228, Sobp, CG13185, snoRNA:Me28S-A1322, Mppe, pds5, SmD3, fdl, Sin3A, Galphaq, CG45086, Nacalpha, Psc,
arr, mEFTu1, Nadk1a, INE-1{}5055, fl(2)d, Ctf4, CG8067, CG8468, Tfb1, lncRNA:CR45277, lncRNA:CR43622, mrj, asRNA:CR43898, Sema2b, Pkc53E, tRNA:Leu-AAG-1-3, Snx16, CG4975, CG4984, lncRNA:CR44417, Mapmodulin, Pcl, CG5721, fj, sbb,
lncRNA:CR42736, Dp1, Pepck2, CG30122, edl, CG11961, asRNA:CR43430, RpL11, CG11018, mir-3, mir-309, lncRNA:CR44504, FBtr0304195_df_nrg, FBtr0304224_df_nrg, FBtr0472704_df_nrg, FBtr0472751_df_nrg, lncRNA:CR46445, lms, HnRNP-K, Fem-1, hbn, Tmtc3, CG9406, MFS16, CG9485,
dom, CG30394, MESK2, CG30287, Egfr, LBR, Fili, mei-S332, Vrp1, CG4610, CG4294, RpS16, RpS24, robo1, Fatp2, CG30411, AIMP3, wmd, levy, apt, Cpes, CG5569, CG3735, Rap2l, nvy,
betaTub60D, bs, Slik, Pof, CG33228, CG2790, CG12851, INE-1{}3396, INE-1{}3456, CG1233, Cdc5, CG13895, tRNA:iMet-CAT-1-3, lncRNA:CR44537, hfp, Tet, Asciz, CG32280, Larp4B, dar1, enc, CG46460, TP53INP, HDAC1, lncRNA:CR45438,
CG34266, bc10, Usp47, CG10576, Txl, sncRNA:CR43603, vito, kri, S6k, CG13287, CG13295, CG6610, CG13293, sfl, Vps8, SP1173, exex, RecQ4, ERR, Atg18a, UbcE2M, Dhps, CG13671, Gug, rhea,
CG5989, Doc2, eIF4E1, aay, roo{}969, lncRNA:CR46006, OXA1L, mRpL2, wls, Adck5, CG42671, lncRNA:CR44717, Dyro, lncRNA:CR44723, mir-4968, Sugb, lncRNA:CR43887, INPP5E, lncRNA:CR32111, RpS4, cmb, Ptip, CG6833, Sox21b, NHP2,
lncRNA:CR45978, Tollo, lncRNA:CR43247, gdl, Z600, gdl-ORF39, AGO2, S{}AGO2[S1008], Pka-C3, CG10516, Brr2, lncRNA:CR43950, Notum, lncRNA:CR43951, Taf4, CG5151, TyrRS, CG33158, Dab, Nrt, Lmpt, Afg3l2, Mip, Cad74A, CG18265,
NUCB1, hid, not, bora, MYPT-75D, MED11, Cat, mRpL21, rept, fal, asRNA:CR46048, asf1, l(3)76BDm, INE-1{}5213, gig, SCCRO4, fbl, CG32428, lncRNA:CR43705, CG43702, CG11247, INE-1{}2173, olf413, Rich, lncRNA:CR45963,
Ten-m, lncRNA:CR45962, Jhbp6, mael, CG7369, SPoCk, asRNA:CR43426, Chro, nrm, INE-1{}3695, H{}3861, Quasimodo{}3869, CG31516, Suv3, eIF3a, CG1074, INE-1{}4428, corto, dpr16, Prosbeta7, Rga, Sec23, CG2182, Rab23, plx,
Madm, Sym, ECSIT, disp, CG10286, gpp, CG15186, zen, Scr, CG10068, CR42875, CG14610, CG2656, Noc3, CG10053, CG1227, Dtwd2, lncRNA:CR46127, Prat, Coq2, Poxm, CG9839, asRNA:CR31429, CG11997, RhoL,
Ras85D, Rlb1, CG16790, bocks, CG8312, sisRNA:CR46357, Tti1, lncRNA:CR45029, Art4, Mical, tws, Rt1b{}1288, Ugt302C1, Mrp4, Csk, Fer3, CG31211, CG8031, 2mit, yrt, side-IV, CG42375, CG9288, Nsf2, CR46415,
ems, Orc2, Kots, asRNA:CR43460, Afti, HtrA2, mRpL11, CG12241, Atg4b, Hibch, Atx2, lncRNA:CR45911, pxb, alpha-Man-IIb, srp, tara, Manf, CG14879, lncRNA:CR46030, asRNA:PS4, lncRNA:bxd, lncRNA:iab4, kuk, Hmx, CG14322,
CG7379, Prx5, eIF1A, FBgn0264751, Dys, CG6195, CG31220, 1360{}5722, RhoGAP92B, DPCoAC, Synd, hdly, aus, tin, lncRNA:CR46046, pit, PyK, wake, wfs1, Nup133, Ctns, Rpn9, Hmgcr, CG5986, Syx1A,
CG17786, twin, cav, Syx18, sosie, Nmnat, CG31109, Gnpat, Tnks, Yif1, IntS12, woc, RpL4, NSD, mfrn, Doa, eIF4E6, CG1951, Pdhb, yem, Ctl2, eIF2D, Usp1, SP1029, CG2321,
CG2006, sro, CG2246, CG34433, Pka-C2, lncRNA:CR46115, dco, INE-1{}4005, heph, RpS3A, CG31999, Pur-alpha, Tdg, lncRNA:CR43958, mav, mir-954, FBtr0304451_df_nrg, FBtr0472762_df_nrg, INE-1{}5408, asRNA:CR44029, CG11076, INE-1{}3938, vnd, Hmt4-20, snoRNA:Psi18S-531,
snoRNA:Psi28S-2179, lncRNA:CR42491, Cdc45, CG3638, CG32809, CR14798, trr, mRpL16, arm, CG4199, CG2924, lncRNA:CR34052, mRpL14, tko, wds, CG13760, Tlk, mdg1{}45, CG2930, lin-52, CG15771, fs(1)M3, CG5937, CG17717, lncRNA:CR43832,
Pink1, CG3184, RpL17, snoRNA:Psi28S-1232, bou, Inx2, CG2059, CG12155, Acat1, Ubr3, Tbh, Smox, GIIIspla2, Traf6, slpr, lawc, CG12659, oc, Rubicon, CAH3, Ogg1, Ppt1, l(1)G0020, CG1789, Moe,
rdgA, CG12121, c12.2, c12.1, Ptpmeg2, RhoU, Hmr, CG2124, lncRNA:CR44766, sbr, CG2202, sofe, INE-1{}5845, Kap3, CG1737, CG2247, CG1703, Amun, prtp, lncRNA:CR45618, Tango10, CkIIbeta, fw, CG1492, regucalcin,
LIMK1, CG4004, sno, CG1764, Bcat, CG11158, CG11151, Clic, hiw, ND-B18, Chsy, Arp6, Polr3A, Tob, Pp2B-14D, FBgn0267912, CG4768, CG5004, B-H1, CG8611, unc-4, CG7772, Vps4, Him, CG7992,
Idh3a, CoRest, Cdc42, Nup205, pico, RunxA, CG1529, Dd, CG1486, lncRNA:CR45511, H{}2456, Nhe1, spen, CG33635, lncRNA:CR44222, Dus1, CG17078, CG3625, al, crq, shv, cbt, ush, Spp, Ipk2,
cold, CG13689, dock, CG3862, aru, gNacalpha, S, ast, Pino, CG17660, mRpL48, Eno, Rrp40, CG17646, Gr22f, Wdr62, CG4238, tRNA:Gln-CTG-2-3, tRNA:Gly-GCC-1-2, Kebab, lncRNA:CR45298, Tbcd, CG11723, CG3609, CG15390,
tRNA:Tyr-GTA-1-3, oaf, Slh, Cyp309a2, ND-B17.2, Arpc5, Bacc, Tnpo-SR, colt, HINT1, Syt1, CG2991, Sbat, CG9643, Bem46, Chd1, okr, CG3558, SerRS, CG17260, Mad, Hydr2, Fign, CG8837, msl-2,
ND-PDSW, Pif1, CG31776, drm, sob, cutlet, CG2818, CG31955, CG3407, CG31957, Art2, morgue, Elp3, MFS18, CG15439, CG15443, Paris, Elba3, CG34125, eIF3h, senju, His3.3A, CG14036, ND-13A, snoRNA:Psi18S-525k,
cl, CG7382, Vps52, Elp4, Cap-D3, Hel25E, Lam, CG14014, CG31913, CG9171, rau, bchs, CG9016, CG13999, H2.0, CG9117, CG31643, slmo, IPIP, CG34179, ND-51, Kr-h1, CG9175, Fic, Phf5a,
CG31638, Nhe3, Aatf, ihog, CG13775, CG3430, Atac1, Hmgcl, snRNP-U1-70K, CR43142, uif, Ndae1, lncRNA:CR43857, Obp28a, Myo28B1, LanB1, Rack1, CG34132, SmE, Snoo, 297{}323, Trf, MED20, CG12375, CG8668,
PAPLA1, Acbp1, Piezo, PGAP5, CSN8, CG13384, CG13398, D12, Chrac-14, CG13088, CG13096, mRpL51, Uba4, lmgB, lmgA, PrBP, Trs23, lncRNA:CR45365, CG32983, CG9515, CG13101, Try29F, lncRNA:CR45457, Cks30A, Mtpalpha,
gcm, GlcAT-S, IP3K1, Srp54, Etl1, CG4619, Datp, RpL13, Dref, bib, lncRNA:CR13130, CG5708, me31B, bsk, CG5676, Mulk, Hand, Usp14, CG4972, Sps2, Frmd5, CtsL4, ClpP, lft, dpr19,
Cnot4, SmB, KdelR, LManI, Lrr47, Fatp1, lncRNA:CR44580, SCAR, TTLL4A, CG14915, CG6230, Csl4, Nup160, sala, Cog8, kek2, CG14937, Rh5, Wdr81, JhI-21, RpL7-like, CG34164, CG14947, Pex19, Mt2,
CG6712, CG6583, crok, bru2, CG43813, eRF3, SC35, Pih1D1, MRP, kek1, Vha68-1, CG16972, Pect, Ski6, CG16812, CG16813, Mabi, Jhbp13, Drep4, Uvrag, CG16826, Ing5, CG7099, CG42784, CG43850,
ics, CG9014, Polr2C, hll, mTTF, asRNA:CR44850, NC2beta, Ankrd49, lncRNA:CR43856, CG31832, TfIIS, CG15269, stc, nht, esg, lncRNA:CR44862, lncRNA:CR45353, lace, ND-B17, CG42876, PRL-1, cni, fzy, cact, CG5888,
Tpr2, lncRNA:CR44994, AspRS-m, CG31809, CG31743, CG32832, CG34313, tweek, lncRNA:CR44392, CG12288, Polr2J, CG15141, cass, lncRNA:CR45699, lncRNA:CR44478, JMJD4, INE-1{}3502, ncm, CG15160, Pde11, Mst36Fa, CG31751, CG10341, CG10376, Faf2
